Organism: Macaca mulatta
Source: Gene Ontology annotations
Aspect: biological process
Evidence codes: IBA biological aspect of ancestor; IEA electronic annotation

Genes annotated directly: involved in, IEA (32):
- CHRNA6 (cholinergic receptor nicotinic alpha 6 subunit)
- NPAS4 (neuronal PAS domain protein 4)
- CHRNA1 (cholinergic receptor nicotinic alpha 1 subunit)
- P2RX4 (purinergic receptor P2X 4)
- CHRNA7 (cholinergic receptor nicotinic alpha 7 subunit)
- CHRNB3 (cholinergic receptor nicotinic beta 3 subunit)
- CHRNA2 (cholinergic receptor nicotinic alpha 2 subunit)
- CHRNB4 (cholinergic receptor nicotinic beta 4 subunit)
- CHRNA5 (cholinergic receptor nicotinic alpha 5 subunit)
- CHRNA3 (cholinergic receptor nicotinic alpha 3 subunit)
- LRRK2 (leucine rich repeat kinase 2)
- GLRA4 (glycine receptor alpha 4)
- P2RX2 (purinergic receptor P2X 2)
- CHRNG (cholinergic receptor nicotinic gamma subunit)
- CHRND (cholinergic receptor nicotinic delta subunit)
- GLRA1 (glycine receptor alpha 1)
- CHRNB1 (cholinergic receptor nicotinic beta 1 subunit)
- GLRA3 (glycine receptor alpha 3)
- MPP2 (MAGUK p55 scaffold protein 2)
- LOC719678
- GLRB (glycine receptor beta)
- P2RX7 (purinergic receptor P2X 7)
- GLRA2 (glycine receptor alpha 2)
- CHRNA4 (cholinergic receptor nicotinic alpha 4 subunit)
- P2RX6 (purinergic receptor P2X 6)
- CHRNA10 (cholinergic receptor nicotinic alpha 10 subunit)
- P2RX5 (purinergic receptor P2X 5)
- CHRNA9 (cholinergic receptor nicotinic alpha 9 subunit)
- P2RX1 (purinergic receptor P2X 1)
- CHRNB2 (cholinergic receptor nicotinic beta 2 subunit)
- CHRNE (cholinergic receptor nicotinic epsilon subunit)
- P2RX3 (purinergic receptor P2X 3)

Genes annotated directly: involved in, IBA (4):
GRIN2A, GRIN2C, GRIN2B, GRIN2D

Further genes annotated to more specific terms (1):
BEGAIN

GO term: excitatory postsynaptic potential
A process that leads to a temporary increase in postsynaptic potential due to the flow of positively charged ions into the postsynaptic cell. The flow of ions that causes an EPSP is an excitatory postsynaptic current (EPSC) and makes it easier for the neuron to fire an action potential.
Identifier: GO:0060079
Synonyms: regulation of excitatory post-synaptic membrane potential
Parent terms: is a regulation of postsynaptic membrane potential; part of chemical synaptic transmission, postsynaptic
Child terms with annotated genes: evoked excitatory postsynaptic potential (1)
